DisGeNET
Organism: Homo sapiens
Source: Enrichr
Each entry lists genes associated with a disease.

NAT9, ITGB4, FN1, BHLHE23, ITGA6, PLEC (Epidermolysis bullosa with pyloric atresia)
GYPB, GYPA, IL10, GYPE, FLNA (Epiglottitis)
GABRB3, JRK, KCNK9, CACNA1A, CACNA2D2, EFHC1, CACNA1H, GABRG2 (Epilepsy, Absence, Atypical)
CHRNA2, CHRNB2, CHRNA4, KCNT1, CRH, SLC4A10, DEPDC5 (Epilepsy, Frontal Lobe)
LGI1, SCN8A, SCN3A, SERPINI1, SCN1A, SCN1B (Epileptic Syndromes)
GABRA3, KCNE3, CACNA1S, KCNJ18, SCN4A (Episodic flaccid weakness)
RET, VHL, SDHD, KIF1B, SDHB (Episodic hypertension)
GABRA3, KCNE3, CACNA1S, KCNJ18, SCN4A (Episodic hypokalemia)
EVC, PTDSS1, DYNC2LI1, ISL1, GLI1, EVC2, TP63 (Epispadias, male (disorder))
PPP1R13L, PIK3CA, ERBB2, VIM, TP53 (Epithelial tumor of ovary)
WWTR1, YAP1, FLT4, ATRX, MYC, CAMTA1, TFE3, ROS1 (Epithelioid hemangioendothelioma, malignant)
IL10, CDKN2A, PIK3CA, TNF, ARID1A, JAK2 (Epstein-Barr virus associated gastric carcinoma)
ATXN2, WHRN, LY6E, SLC3A2, AQP2 (Equilibration disorder)
ESCO2, B3GAT3, FLNB, GDF5, CHST3 (Equinovalgus deformity)
AR, BRAF, CD68, ZHX2, CD1A, MAP2K7, RAF1 (Erdheim-Chester Disease)
ADAMTS3, CCBE1, MEFV, FAT4, TNFRSF1A (Ergotism)
GBA1, PSAP, ABCC9, ANKH, PLEKHM1 (Erlenmeyer flask deformity of the femurs)
LPL, APOC2, LMF1, LIPC, GPIHBP1 (Eruptive xanthoma)
ADAMTS3, CCBE1, MEFV, CAT, AGTR1, FAT4, NOD2, TNFRSF1A (Erysipelas)
CD40, SUMO4, PTPN11, HLA-A, IDDM4, CD40LG, IVNS1ABP, STAT5A (Erythema Infectiosum)
APOC3, APOA4, CARD14, SENP1, VEGFA (Erythrocytosis due to low atmospheric pressure)
G6PC3, RPS17, RPS19, FANCB, RPL35A, RPS14, TP53 (Erythroid hypoplasia)
ZFPM1, GAB1, ILF3, EZH2, JAK2 (Erythroleukemia)
IFNA13, MCF2L2, SCN9A, IFNA1, SERPINE1, TRPV3, MVD, TFPI (Erythromelalgia)
IL18RAP, CCNB1, MLH1, CEACAM5, STC1, GOLM1, TRPV1, CD44 (Esophageal Diseases)
SLC30A7, MIR224, EPHX1, CDX2, SLC10A2, ADH1B, TP53 (Esophageal dysplasia)
ANO2, EHD3, PLXNC1, CEP83, MIR4713HG, CYP19A1 (Estradiol measurement)
ETHE1, ETFA, ETFDH, ETFB, POLG, ACADS (Ethylmalonic aciduria)
TG, EYA1, KEAP1, DICER1, SIX1, SLC26A4 (Euthyroid Goiter)
EDA, RAI1, EDARADD, GBA1, NAA10, EDA2R, EDAR (Everted upper lip vermilion)
CA2, GJA1, TNFRSF11A, PIK3CA, TNFSF11, LRP5, SOST, TNFRSF11B (Excessive growth of skull bones)
COL3A1, HLA-DPB1, PTPN22, CTLA4, PRTN3, DNASE1L3 (Excessive sputum secretion)
THBD, ITGB3, PTX3, CD36, HIF1A (Exercise-induced angina)
PFKM, SLC16A1, LAMP2, CAV3, PGAM2, PGK1, DMD, PYGM (Exercise-induced muscle cramps)
PFKM, ACADVL, ACADL, PGK1, PHKA1 (Exercise-induced myoglobinuria)
PFKM, ACADVL, ACADL, PGK1, PHKA1 (Exercise-induced myoglobinuria in adults)
EPO, PPARA, MOG, CBLB, MBP, SIRT1, FOXO3, NFE2L2 (Experimental Autoimmune Encephalomyelitis)
LMO3, NRG1, DRD4, SLC6A3, SLC6A4 (Expressed Emotion)
FLCN, RAI1, NSD1, SETBP1, SRCAP, GNE, AHDC1 (Expressive language delay)
GCH1, CYP2D6, NPY, NTS, PDE8B (Extensor Rigidity)
